Curated Gene Ontology annotations of one organism
Evidence codes: IDA direct assay

chitin binding (molecular function, GO:0008061)
- Q9BMG1 (Peritrophin-15): enables, IDA PMID:11278497

structural constituent of peritrophic membrane (molecular function, GO:0016490)
- Q9BMG1: enables, IDA PMID:11278497

chitin-based extracellular matrix (cellular component, GO:0062129)
- Q9BMG1: located in, IDA PMID:11278497

Organism: Chrysomya bezziana
